Relations of Homo sapiens USB1 in curated interaction databases, through Pathway Commons

USB1 interacts with AFG2B (BioGRID) [PMID 33961781]; AQR (IntAct/BioGRID) [PMID 26186194, 28514442, 33961781]; ASRGL1 (BioGRID) [PMID 33961781]; BCAS2 (IntAct/BioGRID) [PMID 26186194, 28514442, 33961781]; BPIFA1 (BioGRID) [PMID 33961781]; BPIFB1 (BioGRID) [PMID 33961781]; BUD31 (IntAct/BioGRID) [PMID 26186194, 28514442]; CCDC12 (IntAct/BioGRID) [PMID 26186194, 28514442, 33961781]; CDC40 (IntAct/BioGRID) [PMID 26186194, 28514442, 33961781]; CDC5L (IntAct/BioGRID) [PMID 23022480, 26186194, 28514442, 33961781]; CRNKL1 (IntAct/BioGRID) [PMID 26186194, 28514442, 33961781]; CSNK2A1 (BioGRID) [PMID 26186194]; CWC15 (BioGRID) [PMID 33961781]; CWF19L1 (BioGRID) [PMID 33961781]; CWF19L2 (IntAct/BioGRID) [PMID 26186194, 28514442, 33961781]; DHX35 (IntAct/BioGRID) [PMID 26186194, 28514442, 33961781]; DMBT1 (BioGRID) [PMID 33961781]; DMXL2 (BioGRID) [PMID 33961781]; EAPP (IntAct/BioGRID) [PMID 26186194, 28514442]; ELAVL1 (BioGRID) [PMID 19322201]; ESS2 (IntAct/BioGRID) [PMID 26186194, 28514442]; FLOT1 (BioGRID) [PMID 23022480]; GPATCH1 (IntAct/BioGRID) [PMID 26186194, 28514442, 33961781]; HP (BioGRID) [PMID 33961781]; IGLL5 (BioGRID) [PMID 33961781].
USB1 interacts with ISY1 (IntAct/BioGRID) [PMID 26186194, 28514442, 33961781]; JCHAIN (BioGRID) [PMID 33961781]; KNSTRN (IntAct/BioGRID) [PMID 26186194, 28514442]; LTF (BioGRID) [PMID 33961781]; MFSD10 (BioGRID) [PMID 23022480]; MUC5B (BioGRID) [PMID 33961781]; PIGR (BioGRID) [PMID 33961781]; PLRG1 (IntAct/BioGRID) [PMID 23022480, 26186194, 28514442, 33961781]; PPIB (BioGRID) [PMID 33961781]; PPIE (IntAct/BioGRID) [PMID 26186194, 28514442, 33961781]; PRPF19 (IntAct/BioGRID) [PMID 23022480, 26186194, 28514442, 33961781]; PRR4 (BioGRID) [PMID 33961781]; RBM22 (IntAct/BioGRID) [PMID 26186194, 28514442, 33961781]; RIGI (BioGRID) [PMID 32513696]; RNU5A-1 (BioGRID) [PMID 23022480]; RNU6-1 (BioGRID) [PMID 23022480]; SMAD4 (IntAct/BioGRID/HPRD) [PMID 15231748]; SMIM12 (IntAct/BioGRID) [PMID 26496610]; SNRNP200 (IntAct/BioGRID) [PMID 28514442]; SNW1 (IntAct/BioGRID) [PMID 26186194, 28514442, 33961781]; SNX27 (IntAct/BioGRID) [PMID 26496610]; SYF2 (IntAct/BioGRID) [PMID 26186194, 28514442]; TOMM5 (IntAct/BioGRID) [PMID 26496610]; WDR83 (IntAct/BioGRID) [PMID 26186194, 28514442, 33961781]; XAB2 (IntAct/BioGRID) [PMID 26186194, 28514442, 33961781].
USB1 interacts with ZG16B (BioGRID) [PMID 33961781].